Organism: Danio rerio
Source: Gene Ontology annotations
Aspect: biological process
Evidence codes: IBA biological aspect of ancestor; IMP mutant phenotype

Genes annotated directly (4):
- cilp (cartilage intermediate layer protein, nucleotide pyrophosphohydrolase): involved in, IBA
- inppl1a (inositol polyphosphate phosphatase like 1a): involved in, IBA
- inppl1b (inositol polyphosphate phosphatase-like 1b): involved in, IBA
- pitpnc1a (phosphatidylinositol transfer protein cytoplasmic 1a): acts upstream of or within, IMP PMID:30089250

GO term: negative regulation of insulin-like growth factor receptor signaling pathway
Any process that stops, prevents, or reduces the frequency, rate or extent of insulin-like growth factor receptor signaling.
Identifier: GO:0043569
Synonyms: down regulation of insulin-like growth factor receptor signaling pathway; down-regulation of insulin-like growth factor receptor signaling pathway; downregulation of insulin-like growth factor receptor signaling pathway; negative regulation of IGF receptor signaling pathway; negative regulation of IGF receptor signalling pathway; negative regulation of insulin-like growth factor receptor signalling pathway
Parent terms: is a negative regulation of signal transduction; is a regulation of insulin-like growth factor receptor signaling pathway
Regulates: negatively regulates insulin-like growth factor receptor signaling pathway
